regulation of homologous chromosome segregation
Xenopus laevis, Gene Ontology annotations

Any process that modulates the rate, frequency, or extent of homologous chromosome segregation, the cell cycle process in which replicated homologous chromosomes are organized and then physically separated and apportioned to two sets during the first division of the meiotic cell cycle. Each replicated chromosome, composed of two sister chromatids, aligns at the cell equator, paired with its homologous partner; this pairing off, referred to as synapsis, permits genetic recombination. One homolog (both sister chromatids) of each morphologic type goes into each of the resulting chromosome sets.

Identifier: GO:0060629
Parent terms: is a regulation of chromosome segregation; is a regulation of reproductive process
Regulates: regulates homologous chromosome segregation
Aspect: biological process
Evidence codes: ISS sequence or structural similarity

Genes annotated directly (1):
- hormad1.S (HORMA domain containing 1 S homeolog): acts upstream of or within, ISS
